Organism: Homo sapiens
Source: DisGeNET, all sources
Class: Laboratory Procedure

Score 0.1 to 0.3 (11):
IL1B, IL1RN, PLCL2, IL36B, IL37, BCO1, IL36G, COLEC11, POLR1HASP, BCO2, MEGF11

Disease: Interleukin 1 Beta Measurement
UMLS: C3815172
